Organism: Homo sapiens
Source: Harmonizome dataset GO Biological Process Annotations 2025
Set type: biological process
Association: gene-biological process associations from curated gene annotations
Measurement: association by literature curation

Genes (11):
CYGB, HBA1, HBB, HBD, HBE1, HBG1, HBG2, HBZ, IPCEF1, MB, NGB

Gene set: oxygen transport
The directed movement of oxygen (O2) into, out of or within a cell, or between cells, by means of some agent such as a transporter or pore. (Gene Ontology, GO_0015671)
Link: http://amigo.geneontology.org/amigo/term/GO:0015671
